Scapular winging
Homo sapiens, Human Phenotype Ontology gene annotations

Abnormal protrusion of the scapula away from the surface of the back.

Identifier: HP:0003691
Synonyms: Scapula alata; Winged scapulae; Winged scapulas; Winged shoulder blade
Parent terms: is a Abnormal scapula morphology; is a Abnormality of the shoulder girdle musculature

Genes with this phenotype in their diseases (110):
- ACTA1 (actin alpha 1, skeletal muscle): Scapulohumeroperoneal Myopathy (OMIM:616852, 9/11); Childhood-onset nemaline myopathy (ORPHA:171439, occasional)
- ALG14 (ALG14 UDP-N-acetylglucosaminyltransferase subunit): Congenital myasthenic syndrome with glycosylation defect (ORPHA:353327, occasional)
- ALG2 (ALG2 alpha-1,3/1,6-mannosyltransferase): Congenital myasthenic syndrome with glycosylation defect (ORPHA:353327, occasional); congenital myasthenic syndrome 14 (OMIM:616228, 1/5)
- ANO5 (anoctamin 5): Anoctamin-5-related limb-girdle muscular dystrophy R12 (ORPHA:206549, occasional)
- ANXA11 (annexin A11): inclusion body myopathy and brain white matter abnormalities (OMIM:619733, 10/10)
- ASH1L (ASH1 like histone lysine methyltransferase): intellectual developmental disorder, autosomal dominant 52 (OMIM:617796, 1/5)
- ATP6V0A2 (ATPase H+ transporting V0 subunit a2): wrinkly skin syndrome (OMIM:278250)
- BAG3 (BAG cochaperone 3): myofibrillar myopathy 6 (OMIM:612954, 1/3)
- BICD2 (BICD cargo adaptor 2): autosomal dominant childhood-onset proximal spinal muscular atrophy with contractures (OMIM:615290, 11/12)
- BIN1 (bridging integrator 1): Autosomal recessive centronuclear myopathy (ORPHA:169186, occasional); myopathy, centronuclear, 2 (OMIM:255200, occasional)
- BRAF (B-Raf proto-oncogene, serine/threonine kinase): Noonan syndrome with multiple lentigines (ORPHA:500, frequent)
- C19orf12 (chromosome 19 open reading frame 12): neurodegeneration with brain iron accumulation 4 (OMIM:614298)
- CAPN3 (calpain 3): autosomal recessive limb-girdle muscular dystrophy type 2A (OMIM:253600); Calpain-3-related limb-girdle muscular dystrophy R1 (ORPHA:267, frequent); muscular dystrophy, limb-girdle, autosomal dominant 4 (OMIM:618129)
- CCDC8 (coiled-coil domain containing 8 subunit of 3M complex): 3M syndrome (ORPHA:2616, very frequent)
- COL12A1 (collagen type XII alpha 1 chain): Bethlem myopathy 2 (OMIM:616471, 1/5); Bethlem muscular dystrophy (ORPHA:610, occasional)
- COL13A1 (collagen type XIII alpha 1 chain): Synaptic congenital myasthenic syndrome (ORPHA:98915, frequent)
- COL6A1 (collagen type VI alpha 1 chain): Bethlem muscular dystrophy (ORPHA:610, occasional)
- COL6A2 (collagen type VI alpha 2 chain): Bethlem muscular dystrophy (ORPHA:610, occasional)
- COL6A3 (collagen type VI alpha 3 chain): Bethlem muscular dystrophy (ORPHA:610, occasional)
- COLQ (collagen like tail subunit of asymmetric acetylcholinesterase): Synaptic congenital myasthenic syndrome (ORPHA:98915, frequent)
- CRPPA (CDP-L-ribitol pyrophosphorylase A): autosomal recessive limb-girdle muscular dystrophy type 2U (OMIM:616052, 4/4); ISPD-related limb-girdle muscular dystrophy R20 (ORPHA:352479, occasional)
- CSGALNACT1 (chondroitin sulfate N-acetylgalactosaminyltransferase 1): skeletal dysplasia, mild, with joint laxity and advanced bone age (OMIM:618870, 1/1)
- CUL7 (cullin 7): 3M syndrome (ORPHA:2616, very frequent); 3M syndrome 1 (OMIM:273750)
- DNM1L (dynamin 1L): Autosomal dominant optic atrophy, classic form (ORPHA:98673, very rare)
- DNMT3B (DNA methyltransferase 3 beta): Facioscapulohumeral dystrophy (ORPHA:269, very frequent)
- DPAGT1 (dolichyl-phosphate N-acetylglucosaminephosphotransferase 1): Congenital myasthenic syndrome with glycosylation defect (ORPHA:353327, occasional)
- DSTYK (dual serine/threonine and tyrosine protein kinase): hereditary spastic paraplegia 23 (OMIM:270750, 1/4)
- DUX4 (double homeobox 4): Facioscapulohumeral dystrophy (ORPHA:269, very frequent)
- DUX4L1 (double homeobox 4 like 1 (pseudogene)): Facioscapulohumeral dystrophy (ORPHA:269, very frequent)
- DYSF (dysferlin): Dysferlin-related limb-girdle muscular dystrophy R2 (ORPHA:268, occasional)
- EBF3 (EBF transcription factor 3): Distal deletion 10q syndrome (ORPHA:96148, very rare)
- EMD (emerin): X-linked Emery-Dreifuss muscular dystrophy (ORPHA:98863, frequent)
- EMILIN1 (elastin microfibril interfacer 1): neuronopathy, distal hereditary motor, autosomal dominant 10 (OMIM:620080, 1/3)
- EYA1 (EYA transcriptional coactivator and phosphatase 1): Otofaciocervical Syndrome 1 (OMIM:166780)
- FBN1 (fibrillin 1): progeroid and marfanoid aspect-lipodystrophy syndrome (OMIM:616914, 1/1)
- FHL1 (four and a half LIM domains 1): X-linked myopathy with postural muscle atrophy (OMIM:300696, 9/9); X-Linked Scapuloperoneal Muscular Dystrophy (OMIM:300695); X-linked Emery-Dreifuss muscular dystrophy (ORPHA:98863, frequent)
- FILIP1 (filamin A interacting protein 1): neuromuscular disorder, congenital, with dysmorphic facies (OMIM:620775, 4/4)
- FLNA (filamin A): frontometaphyseal dysplasia 1 (OMIM:305620)
- FLNB (filamin B): spondylocarpotarsal synostosis syndrome (OMIM:272460)
- FLNC (filamin C): Muscle filaminopathy (ORPHA:171445, occasional)
- FRG1 (FSHD region gene 1): Facioscapulohumeral dystrophy (ORPHA:269, very frequent); facioscapulohumeral muscular dystrophy 1 (OMIM:158900)
- GDF11 (growth differentiation factor 11): vertebral hypersegmentation and orofacial anomalies (OMIM:619122, 1/6)
- GFPT1 (glutamine--fructose-6-phosphate transaminase 1): Congenital myasthenic syndrome with glycosylation defect (ORPHA:353327, occasional)
- GMPPB (GDP-mannose pyrophosphorylase B): Congenital myasthenic syndrome with glycosylation defect (ORPHA:353327, occasional)
- GNE (glucosamine (UDP-N-acetyl)-2-epimerase/N-acetylmannosamine kinase): GNE myopathy (ORPHA:602, occasional)
- GYG1 (glycogenin 1): glycogen storage disease XV (OMIM:613507, 1/1)
- HMGCS1 (3-hydroxy-3-methylglutaryl-CoA synthase 1): congenital myopathy 28 (OMIM:621433, 4/5)
- HSPB8 (heat shock protein family B (small) member 8): myopathy, myofibrillar, 13, with rimmed vacuoles (OMIM:621078, 4/5)
- JPH1 (junctophilin 1): congenital myopathy 25 (OMIM:620964, 1/4)
- KBTBD13 (kelch repeat and BTB domain containing 13): Childhood-onset nemaline myopathy (ORPHA:171439, occasional)
- KCNJ2 (potassium inwardly rectifying channel subfamily J member 2): Andersen-Tawil syndrome (OMIM:170390)
- KLHL41 (kelch like family member 41): Childhood-onset nemaline myopathy (ORPHA:171439, occasional)
- LAMB2 (laminin subunit beta 2): Synaptic congenital myasthenic syndrome (ORPHA:98915, frequent)
- LGI4 (leucine rich repeat LGI family member 4): arthrogryposis multiplex congenita 1, neurogenic, with myelin defect (OMIM:617468, 1/1)
- LMNA (lamin A/C): Emery-Dreifuss muscular dystrophy 2, autosomal dominant (OMIM:181350, 1/41); Autosomal recessive Emery-Dreifuss muscular dystrophy (ORPHA:98855, frequent); Autosomal dominant Emery-Dreifuss muscular dystrophy (ORPHA:98853, frequent)
- LRIF1 (ligand dependent nuclear receptor interacting factor 1): facioscapulohumeral muscular dystrophy 3, digenic (OMIM:619477, 1/1)
- MYBPC1 (myosin binding protein C1): myopathy, congenital, with tremor (OMIM:618524, 3/7)
- MYH2 (myosin heavy chain 2): myopathy, proximal, and ophthalmoplegia (OMIM:605637, occasional)
- MYH7 (myosin heavy chain 7): myopathy, myosin storage, autosomal dominant (OMIM:608358, 3/4)
- MYPN (myopalladin): MYPN-related myopathy (OMIM:617336, 1/4); Childhood-onset nemaline myopathy (ORPHA:171439, occasional)
- NEB (nebulin): Childhood-onset nemaline myopathy (ORPHA:171439, occasional)
- NEFL (neurofilament light chain): Charcot-Marie-Tooth disease type 1F (ORPHA:101085, occasional)
- OBSL1 (obscurin like cytoskeletal adaptor 1): 3M syndrome (ORPHA:2616, very frequent); 3M syndrome 2 (OMIM:612921, 2/8)
- OPA1 (OPA1 mitochondrial dynamin like GTPase): Autosomal dominant optic atrophy, classic form (ORPHA:98673, very rare)
- PAX1 (paired box 1): otofaciocervical syndrome 2 (OMIM:615560, 2/4)
- PAX3 (paired box 3): Waardenburg syndrome type 3 (OMIM:148820)
- PLIN4 (perilipin 4): vacuolar Neuromyopathy (OMIM:601846)
- POGLUT1 (protein O-glucosyltransferase 1): autosomal recessive limb-girdle muscular dystrophy type 2R1 (OMIM:617232, 4/4)
- POLG (DNA polymerase gamma, catalytic subunit): Autosomal recessive progressive external ophthalmoplegia (ORPHA:254886, very rare); sensory ataxic neuropathy, dysarthria, and ophthalmoparesis (OMIM:607459, 1/7)
- POMT2 (protein O-mannosyltransferase 2): POMT2-related limb-girdle muscular dystrophy R14 (ORPHA:206559, occasional)
- PPIB (peptidylprolyl isomerase B): Autosomal dominant optic atrophy, classic form (ORPHA:98673, very rare)
- PRR12 (proline rich 12): neuroocular syndrome 1 (OMIM:619539, 1/3)
- PTPN11 (protein tyrosine phosphatase non-receptor type 11): Noonan syndrome with multiple lentigines (ORPHA:500, frequent); LEOPARD syndrome 1 (OMIM:151100)
- PUS1 (pseudouridine synthase 1): myopathy, lactic acidosis, and sideroblastic anemia 1 (OMIM:600462, 1/2)
- PYROXD1 (pyridine nucleotide-disulphide oxidoreductase domain 1): myofibrillar myopathy 8 (OMIM:617258, 5/9)
- RAF1 (Raf-1 proto-oncogene, serine/threonine kinase): Noonan syndrome with multiple lentigines (ORPHA:500, frequent)
- RFC4 (replication factor C subunit 4): Morimoto-Ryu-Malicdan neuromuscular syndrome (OMIM:621010, 1/1)
- RRM1 (ribonucleotide reductase catalytic subunit M1): Autosomal recessive progressive external ophthalmoplegia (ORPHA:254886, very rare)
- RYR1 (ryanodine receptor 1): Autosomal recessive centronuclear myopathy (ORPHA:169186, occasional); Congenital myopathy with myasthenic-like onset (ORPHA:424107, frequent)
- RYR3 (ryanodine receptor 3): congenital myopathy 20 (OMIM:620310, 1/1)
- SCN4A (sodium voltage-gated channel alpha subunit 4): congenital myopathy 22A, classic (OMIM:620351, 2/7); congenital myopathy 22B (OMIM:620369, 2/10)
- SEPTIN9 (septin 9): Neuralgic amyotrophy (ORPHA:2901, frequent)
- SGCA (sarcoglycan alpha): autosomal recessive limb-girdle muscular dystrophy type 2D (OMIM:608099, 1/1); Alpha-sarcoglycan-related limb-girdle muscular dystrophy R3 (ORPHA:62, frequent)
- SGCB (sarcoglycan beta): autosomal recessive limb-girdle muscular dystrophy type 2E (OMIM:604286)
- SGCD (sarcoglycan delta): autosomal recessive limb-girdle muscular dystrophy type 2F (OMIM:601287, 1/1); Delta-sarcoglycan-related limb-girdle muscular dystrophy R6 (ORPHA:219, frequent)
- SGCG (sarcoglycan gamma): Gamma-sarcoglycan-related limb-girdle muscular dystrophy R5 (ORPHA:353, frequent)
- SMCHD1 (structural maintenance of chromosomes flexible hinge domain containing 1): Facioscapulohumeral dystrophy (ORPHA:269, very frequent); facioscapulohumeral muscular dystrophy 2 (OMIM:158901, 33/33)
- SMPX (small muscle protein X-linked): myopathy, distal, 7, adult-onset, X-linked (OMIM:301075, 5/10)
- SPEG (striated muscle enriched protein kinase): Autosomal recessive centronuclear myopathy (ORPHA:169186, occasional)
- SPRED2 (sprouty related EVH1 domain containing 2): Noonan syndrome 14 (OMIM:619745, 1/4)
- SPTLC1 (serine palmitoyltransferase long chain base subunit 1): amyotrophic lateral sclerosis 27, juvenile (OMIM:620285, 1/3)
- SQSTM1 (sequestosome 1): distal myopathy with rimmed vacuoles (OMIM:617158, 2/3)
- SYNE1 (spectrin repeat containing nuclear envelope protein 1): Autosomal dominant Emery-Dreifuss muscular dystrophy (ORPHA:98853, frequent)
- SYNE2 (spectrin repeat containing nuclear envelope protein 2): Emery-Dreifuss muscular dystrophy 5, autosomal dominant (OMIM:612999, 1/1); Autosomal dominant Emery-Dreifuss muscular dystrophy (ORPHA:98853, frequent)
- TGFB3 (transforming growth factor beta 3): Rienhoff syndrome (OMIM:615582, 1/1)
- TK2 (thymidine kinase 2): Autosomal recessive progressive external ophthalmoplegia (ORPHA:254886, very rare); autosomal recessive progressive external ophthalmoplegia with mitochondrial DNA deletions 3 (OMIM:617069, 1/2)
- TMEM43 (transmembrane protein 43): Autosomal dominant Emery-Dreifuss muscular dystrophy (ORPHA:98853, frequent)
- TNNT1 (troponin T1, slow skeletal type): nemaline myopathy 5C, autosomal dominant (OMIM:620389, 1/9)
- TNPO3 (transportin 3): autosomal dominant limb-girdle muscular dystrophy type 1F (OMIM:608423)
- TOP3A (DNA topoisomerase III alpha): Autosomal recessive progressive external ophthalmoplegia (ORPHA:254886, very rare)
- TPM2 (tropomyosin 2): congenital myopathy 23 (OMIM:609285); Childhood-onset nemaline myopathy (ORPHA:171439, occasional)
- TPM3 (tropomyosin 3): Childhood-onset nemaline myopathy (ORPHA:171439, occasional)
- TRIO (trio Rho guanine nucleotide exchange factor): intellectual developmental disorder, autosomal dominant 44, with microcephaly (OMIM:617061, 1/4)
- TRPS1 (transcriptional repressor GATA binding 1): trichorhinophalangeal syndrome type I (OMIM:190350)
- TRPV4 (transient receptor potential cation channel subfamily V member 4): scapuloperoneal spinal muscular atrophy, autosomal dominant (OMIM:181405)
- TTN (titin): Autosomal recessive centronuclear myopathy (ORPHA:169186, occasional); myopathy, myofibrillar, 9, with early respiratory failure (OMIM:603689, 6/11)
- TUBA4A (tubulin alpha 4a): congenital myopathy 26 (OMIM:621225, 1/1)
- TWNK (twinkle mtDNA helicase): sensory ataxic neuropathy, dysarthria, and ophthalmoparesis (OMIM:607459, 1/7)
- VCP (valosin containing protein): inclusion body myopathy with Paget disease of bone and frontotemporal dementia type 1 (OMIM:167320); Autosomal dominant Charcot-Marie-Tooth disease type 2Y (ORPHA:435387, occasional); Adult-onset distal myopathy due to VCP mutation (ORPHA:329478, frequent)
- VWA1 (von Willebrand factor A domain containing 1): neuronopathy, distal hereditary motor, autosomal recessive 7 (OMIM:619216, 2/17)
